# ALPI-related inflammatory bowel disease

Organism: Homo sapiens
Source: GenCC gene-disease validity submissions

Genes (1):
- ALPI (alkaline phosphatase, intestinal): supportive (autosomal recessive, Orphanet) PMID:29567797

Identifier: MONDO:0035370
